response to salicylic acid
Arabidopsis thaliana, Gene Ontology annotations

Any process that results in a change in state or activity of a cell or an organism (in terms of movement, secretion, enzyme production, gene expression, etc.) as a result of a salicylic acid stimulus.

Identifier: GO:0009751
Synonyms: response to salicylate; response to salicylic acid stimulus
Parent terms: is a response to oxygen-containing compound
Child terms with annotated genes: cellular response to salicylic acid stimulus (57)
Aspect: biological process
Evidence codes: IBA biological aspect of ancestor; IDA direct assay; IEA electronic annotation; IEP expression pattern; IMP mutant phenotype; TAS traceable author statement

Genes annotated directly (135):
- AAT1 (amino acid transporter 1): involved in, IEP PMID:24895758
- ABCG40 (pleiotropic drug resistance 12): acts upstream of or within, TAS PMID:16506311
- ACD11 (Glycolipid transfer protein (GLTP) family protein): acts upstream of or within, IMP PMID:11850411
- ACD6 (ankyrin repeat family protein): acts upstream of or within, IMP PMID:10488236 | involved in, IEP PMID:14507999
- AHG2 (Polynucleotidyl transferase, ribonuclease H-like superfamily protein): acts upstream of or within, IMP PMID:16359390
- ANK (ankyrin): acts upstream of or within, IEP PMID:16307367
- AT1G11700 (senescence regulator (Protein of unknown function, DUF584)): acts upstream of or within, IEP PMID:20238146
- AT1G12130 (Flavin-binding monooxygenase family protein): acts upstream of or within, IEP PMID:27621741
- AT1G12160 (Flavin-binding monooxygenase family protein): acts upstream of or within, IEP PMID:27621741
- AT1G22885 (uncharacterized protein): involved in, IEP PMID:31001913
- AT1G22890 (uncharacterized protein): involved in, IEP PMID:31001913
- AT1G26190 (Phosphoribulokinase / Uridine kinase family): involved in, IEP PMID:25185123
- AT1G31690 (Copper amine oxidase family protein): involved in, IEP PMID:31862580; IEA
- AT1G31710 (Copper amine oxidase family protein): involved in, IEP PMID:31862580; IEA
- AT1G44830 (Integrase-type DNA-binding superfamily protein): involved in, IBA
- AT1G65484 (uncharacterized protein): acts upstream of or within, IEP PMID:31001913 | involved in, IEP PMID:31001913
- AT1G65486 (uncharacterized protein): involved in, IEP PMID:31001913
- AT1G65490 (uncharacterized protein): involved in, IEP PMID:31001913
- AT1G65500 (uncharacterized protein): involved in, IEP PMID:31001913
- AT1G65510 (uncharacterized protein): acts upstream of or within, IEP PMID:31001913 | involved in, IEP PMID:31001913
- AT1G77640 (Integrase-type DNA-binding superfamily protein): involved in, IBA
- AT2G28400 (senescence regulator (Protein of unknown function, DUF584)): acts upstream of or within, IEP PMID:20238146
- AT2G38610 (RNA-binding KH domain-containing protein): involved in, IEP PMID:35008936
- AT2G40530 (uncharacterized protein): involved in, IEP PMID:24179095
- AT2G42490 (Copper amine oxidase family protein): involved in, IEP PMID:23915037
- AT2G45820 (Remorin family protein): acts upstream of or within, IDA PMID:31575745 | involved in, IBA
- AT3G11280 (Duplicated homeodomain-like superfamily protein): acts upstream of or within, IEP PMID:16307367
- AT3G15040 (senescence regulator (Protein of unknown function, DUF584)): acts upstream of or within, IEP PMID:20238146 | involved in, IBA
- AT3G32090 (WRKY family transcription factor): involved in, IBA
- AT3G43670 (Copper amine oxidase family protein): involved in, IEP PMID:31862580; IEA
- AT3G51440 (Calcium-dependent phosphotriesterase superfamily protein): involved in, IEP PMID:19121120
- AT3G51450 (Calcium-dependent phosphotriesterase superfamily protein): involved in, IEP PMID:19121120
- AT3G59370 (Vacuolar calcium-binding protein-like protein): acts upstream of negative effect, IEP PMID:17145720
- AT3G61260 (Remorin family protein): acts upstream of or within, IDA PMID:31575745 | involved in, IBA
- AT4G10500 (2-oxoglutarate (2OG) and Fe(II)-dependent oxygenase superfamily protein): involved in, IEP PMID:23959884; IEP PMID:25376907
- AT5G08520 (Duplicated homeodomain-like superfamily protein): involved in, IEP PMID:16463103
- AT5G08760 (uncharacterized protein): acts upstream of or within, IEP PMID:31001913 | involved in, IEP PMID:31001913
- AT5G11090 (serine-rich protein-like protein): involved in, IEP PMID:39489485
- AT5G17960 (Cysteine/Histidine-rich C1 domain family protein): acts upstream of or within, IEP PMID:25590629
- AT5G27830 (folate receptor family protein): involved in, IEP PMID:29037729; IEP PMID:29231735
- AT5G36920 (uncharacterized protein): involved in, IEP PMID:31001913
- AT5G36925 (uncharacterized protein): involved in, IEP PMID:25593351
- AT5G44568 (uncharacterized protein): acts upstream of or within, IEP PMID:31001913 | involved in, IEP PMID:31001913
- AT5G45630 (senescence regulator (Protein of unknown function, DUF584)): acts upstream of or within, IEP PMID:20238146
- AT5G46070 (Guanylate-binding family protein): involved in, IDA PMID:34040255
- AT5G56140 (RNA-binding KH domain-containing protein): involved in, IEP PMID:35008936
- AT5G65300 (uncharacterized protein): involved in, IEP PMID:33281837
- AT5G66815 (uncharacterized protein): involved in, IEP PMID:24179095
- ATAF2 (NAC (No Apical Meristem) domain transcriptional regulator superfamily protein): acts upstream of or within, IEP PMID:16115070
- AtS40-3 (AtS40-3): acts upstream of or within, IEP PMID:20238146
- BAP1 (BON association protein 1): acts upstream of or within, IEP PMID:17018034
- BT1 (BTB and TAZ domain protein 1): involved in, IEP PMID:15316289; IEA
- BT2 (BTB and TAZ domain protein 2): involved in, IEP PMID:15316289; IEA
- BT3 (BTB and TAZ domain protein 3): involved in, IEP PMID:15316289; IEA
- BT4 (BTB and TAZ domain protein 4): involved in, IEP PMID:15316289; IEA
- BT5 (BTB and TAZ domain protein 5): involved in, IEP PMID:15316289; IEA
- CPK31 (calcium-dependent protein kinase 31): acts upstream of or within, IEP PMID:16307367
- CRK19 (cysteine-rich RLK (RECEPTOR-like protein kinase) 19): acts upstream of or within, IEP PMID:15604743 | involved in, IEA
- CRK20 (cysteine-rich RLK (RECEPTOR-like protein kinase) 20): acts upstream of or within, IEP PMID:15604743 | involved in, IEA
- CRK4 (cysteine-rich RLK (RECEPTOR-like protein kinase) 4): acts upstream of or within, IEP PMID:15604743 | involved in, IEA
- CRK5 (cysteine-rich RLK (RECEPTOR-like protein kinase) 5): acts upstream of or within, IEP PMID:15604743
- CuAO1 (Copper amine oxidase family protein): involved in, IEP PMID:23915037; IEP PMID:31862580; IEA
- DMR6 (2-oxoglutarate (2OG) and Fe(II)-dependent oxygenase superfamily protein): involved in, IEP PMID:18248595; IEP PMID:25376907
- DOX1 (Peroxidase superfamily protein): acts upstream of or within, IEP PMID:16307367
- DREB26 (Integrase-type DNA-binding superfamily protein): acts upstream of or within, IEP PMID:21069430 | involved in, IBA
- EBS1 (EMS-MUTAGENIZED BRI1 SUPPRESSOR 1): acts upstream of or within, IMP PMID:19763087
- ECT1 (evolutionarily conserved C-terminal region 1): involved in, IMP PMID:38041863
- EDR2 (ENHANCED DISEASE RESISTANCE 2): involved in, IMP PMID:16212604
- EDS5 (MATE efflux family protein): involved in, IEP PMID:11826312
- EP1 (receptor-like protein kinase-related family protein): acts upstream of or within, IEP PMID:16307367
- EXT4 (extensin 4): acts upstream of or within, IEP PMID:10333585
- FAMT (farnesoic acid carboxyl-O-methyltransferase): involved in, IEP PMID:16165084
- FBS1 (F-box family protein): acts upstream of or within, IEP PMID:22325883
- GAMMA-VPE (gamma vacuolar processing enzyme): involved in, IEP PMID:10417725
- GASA5 (GAST1 protein homolog 5): acts upstream of or within, IMP PMID:21835493 | involved in, IBA
- GLIP1 (GDSL lipase 1): acts upstream of or within, IEP PMID:16126835
- GLIP2 (GDSL-motif lipase 2): acts upstream of or within, IEP PMID:19146828 | involved in, IEP PMID:19146828
- GRP-3 (glycine-rich protein 3): acts upstream of or within, IEP PMID:2152168
- GRP23: acts upstream of or within, IEP PMID:18657431
- GRP5 (glycine-rich protein 5): acts upstream of or within, IEP PMID:18657431
- GRX480 (Thioredoxin superfamily protein): acts upstream of or within, IEP PMID:17397508
- GSTU7 (glutathione S-transferase tau 7): acts upstream of or within, IEP PMID:16307367
- HR4 (homolog of RPW8 4): involved in, IEP PMID:22942755
- HSPRO2 (ortholog of sugar beet HS1 PRO-1 2): acts upstream of or within, IEP PMID:17977154
- IRE1-1 (inositol requiring 1-1): involved in, IMP PMID:22359644; IEA
- IRE1A (Endoribonuclease/protein kinase IRE1-like protein): involved in, IMP PMID:22359644; IEA
- KTI1 (kunitz trypsin inhibitor 1): acts upstream of or within, IEP PMID:19825555
- LARP1c (winged-helix DNA-binding transcription factor family protein): involved in, IMP PMID:22965746
- LTL1 (Li-tolerant lipase 1): involved in, IDA PMID:16930315
- LURP1 (LURP-one-like protein (DUF567)): acts upstream of or within, IEP PMID:18346188
- MYB3R-3 (myb domain protein 3r-3): involved in, IEP PMID:16463103
- MYB3R-4 (myb domain protein 3r-4): involved in, IEP PMID:16463103
- MYB3R-5 (myb domain protein 3r-5): involved in, IEP PMID:16463103
- MYBR1 (myb domain protein r1): involved in, IEP PMID:23067202
- NDL1 (N-MYC downregulated-like 1): acts upstream of or within, IDA PMID:31554237
- NHL3 (NDR1/HIN1-like 3): involved in, IEP PMID:12059109
- NLA (SPX (SYG1/Pho81/XPR1) domain-containing protein): acts upstream of or within, IEP PMID:18753285
- NPR1 (regulatory protein (NPR1)): involved in, IDA PMID:26269953; IMP PMID:26269953; IMP PMID:35545668
- NPR3 (NPR1-like protein 3): involved in, IDA PMID:22699612; IEA
- NPR4 (NPR1-like protein 4): involved in, IDA PMID:22699612; IEA
- NRB4 (mediator of RNA polymerase II transcription subunit 15a-like protein): acts upstream of or within, IMP PMID:23064321
- OBP1 (OBF binding protein 1): acts upstream of or within, IEP PMID:10758484
- OPR1 (12-oxophytodienoate reductase 1): acts upstream of or within, IEP PMID:16307367
- ORG4 (OBP3-responsive protein 4 (ORG4)): acts upstream of or within, IEP PMID:12887587
- PAD4 (alpha/beta-Hydrolases superfamily protein): involved in, IDA PMID:10557364
- PNG1 (peptide-N-glycanase 1): acts upstream of or within, IEP PMID:17666024
- PRB1 (basic pathogenesis-related protein 1): acts upstream of or within, IEP PMID:11725949 | involved in, IEP PMID:12529537; IEP PMID:18400103
- PTR3 (peptide transporter 3): acts upstream of or within, IEP PMID:17143616
- PXMT1 (S-adenosyl-L-methionine-dependent methyltransferases superfamily protein): involved in, IEP PMID:28401908
- RAP2.6 (uncharacterized protein): acts upstream of or within, IEP PMID:21069430
- Rap2.6L (uncharacterized protein): acts upstream of or within, IEP PMID:21069430
- RD20 (Caleosin-related family protein): acts upstream of or within, IEP PMID:19467604
- RDR1 (RNA-dependent RNA polymerase 1): acts upstream of or within, IEP PMID:15024409
- RLK: acts upstream of or within, IEP PMID:16307367
- RPN1A (26S proteasome regulatory subunit S2 1A): involved in, IEP PMID:22577987
- RPP8 (Disease resistance protein (CC-NBS-LRR class) family): involved in, IEP PMID:20831409
- SOT12 (sulfotransferase 12): acts upstream of or within, IMP PMID:20374532
- UBQ10 (polyubiquitin 10): acts upstream of or within, IEP PMID:16307367
- UGT75B1 (UDP-glucosyltransferase 75B1): acts upstream of or within, IEP PMID:16307367
- VAD1 (GRAM domain family protein): involved in, IMP PMID:15269331
- VPS34 (vacuolar protein sorting 34): involved in, IEP PMID:32117334
- WAK1 (cell wall-associated kinase): acts upstream of or within, IEP PMID:16307367
- WAK2 (wall-associated kinase 2): acts upstream of or within, IDA PMID:10380805
- WAKL10 (WALL ASSOCIATED KINASE (WAK)-LIKE 10): acts upstream of or within, IEP PMID:20126659
- WRKY18 (WRKY DNA-binding protein 18): acts upstream of or within, IEP PMID:12602888 | involved in, IBA; IEA
- WRKY30 (WRKY DNA-binding protein 30): acts upstream of or within, IEP PMID:22268143
- WRKY4 (WRKY DNA-binding protein 4): involved in, IDA PMID:18570649
- WRKY40 (WRKY DNA-binding protein 40): acts upstream of or within, IEP PMID:12602888 | involved in, IBA; IEA
- WRKY46 (WRKY DNA-binding protein 46): involved in, IEP PMID:22325892
- WRKY53 (WRKY family transcription factor): acts upstream of or within, IEP PMID:22268143 | involved in, IEP PMID:22325892
- WRKY54 (WRKY DNA-binding protein 54): acts upstream of or within, IEP PMID:22268143
- WRKY60 (WRKY DNA-binding protein 60): acts upstream of or within, IEP PMID:12602888 | involved in, IBA; IEA
- WRKY70 (WRKY DNA-binding protein 70): acts upstream of or within, IEP PMID:22268143 | involved in, IEP PMID:14742872; IEP PMID:22325892; IEP PMID:26433201
- YLS2 (Calcium-dependent phosphotriesterase superfamily protein): involved in, IEP PMID:19121120
- ZAP1 (zinc-dependent activator protein-1): involved in, IEP PMID:17264121

Genes annotated directly: involved in, IEA (6):
- AT4G12290 (Copper amine oxidase family protein)
- CRK14 (cysteine-rich RECEPTOR-like kinase)
- CRK34 (cysteine-rich RLK (RECEPTOR-like protein kinase) 34)
- At1g31672
- CRK33 (cysteine-rich RLK (RECEPTOR-like protein kinase) 33)
- CRK24 (cysteine-rich RLK (RECEPTOR-like protein kinase) 24)

Shown not to apply (5):
- AT5G36920 : involved in, IEP PMID:25593351
- JAZ10 (jasmonate-zim-domain protein 10): involved in, IMP PMID:17675405
- PDF1.2 (plant defensin 1.2): involved in, IEP PMID:9001391; IEP PMID:9869413
- RDR2 (RNA-dependent RNA polymerase 2): involved in, IEP PMID:15024409
- THI2.1 (thionin 2.1): involved in, TAS PMID:16377744

Further genes annotated to more specific terms (46):
- WRKY38 (WRKY DNA-binding protein 38)
- WHY1 (ssDNA-binding transcriptional regulator)
- PCC1 (pathogen and circadian controlled 1)
- BCS1 (cytochrome BC1 synthesi)
- AT3G52130 (Bifunctional inhibitor/lipid-transfer protein/seed storage 2S albumin superfamily protein)
- OBF5 (OCS-element binding factor 5)
- SYP43 (syntaxin of plants 43)
- AT4G26120 (Ankyrin repeat family protein / BTB/POZ domain-containing protein)
- AT5G48490 (Bifunctional inhibitor/lipid-transfer protein/seed storage 2S albumin superfamily protein)
- NHL25 (NDR1/HIN1-like 25)
- PBS3 (Auxin-responsive GH3 family protein)
- SAG29 (senescence-associated gene 29)
- AT5G05190 (hypothetical protein (DUF3133))
- MKK7 (MAP kinase kinase 7)
- AGD2
- AT5G03350 (Legume lectin family protein)
- SNC1 (TIR-NBS-LRR class disease resistance protein)
- UPF3 (Smg-4/UPF3 family protein)
- EMB3142 (nuclear pore complex protein (DUF3414))
- LSD1 (LSD1 zinc finger family protein)
- GRI (Stigma-specific Stig1 family protein)
- MUR3 (Exostosin family protein)
- SD1-13 (S-domain-1 13)
- SYP42 (syntaxin of plants 42)
- SYP41 (syntaxin of plants 41)
- TGA3 (transcription factor TGA3)
- GSL05 (glucan synthase-like 5)
- SAG101 (senescence-associated gene 101)
- AT5G65600 (Concanavalin A-like lectin protein kinase family protein)
- AT3G14395 (uncharacterized protein)
- AT3G01327 (ECA1-like gametogenesis related family protein)
- MPK4 (MAP kinase 4)
- TGA6 (TGACG motif-binding factor 6)
- LBA1 (RNA helicase)
- AT2G39260 (regulator of nonsense transcripts UPF2)
- DIR1 (Bifunctional inhibitor/lipid-transfer protein/seed storage 2S albumin superfamily protein)
- WHY3 (ssDNA-binding transcriptional regulator)
- PP2-A5 (phloem protein 2 A5)
- HDS (4-hydroxy-3-methylbut-2-enyl diphosphate synthase)
- ALD1 (AGD2-like defense response protein 1)
- EDS1 (alpha/beta-Hydrolases superfamily protein)
- AT3G48080 (alpha/beta-Hydrolases superfamily protein)
- UGT76B1 (UDP-Glycosyltransferase superfamily protein)
- AHBP-1B (bZIP transcription factor family protein)
- AP4.3A (protein kinase family protein)
- WRKY62 (WRKY DNA-binding protein 62)
